Gene list: rhombomere 4
Species: Danio rerio
Database: FishEnrichr library Phenotype GeneRIF
Set type: genes linked to the term through PubMed papers that mention both

Genes (9):
spry4, rest, med12, tshz3b, ppp1r14aa, egr2b, vangl2, olig2, hoxb1a
